Transcription factor: ZBTB20 (zinc finger and BTB domain containing 20)
Species: Homo sapiens
Database: ChEA3 tissue library, skin
Content: genes co-expressed with the factor in samples of this tissue

Co-expressed genes (300):
ZNF652, TNRC6B, STARD9, SYNE1, ZNF333, MYO9A, ZNF506, XKR4, HNRNPA1P54, ZNF268, GPLD1, MS4A2, GDPGP1, ZNF26, TRIM72, PCDHB1, ABCA9, PHC3, ARIH1, PGBD4, PLCE1, PIAS2, EMCN, ZC3H6, FBXL17,
C16orf54, ZNF397, CD302, ANKRD12, ENTPD1, BAZ2B, IGF1, BLTP1, PDE11A, ALG14, KCNMB1, CACNA1A, KLLN, PPARA, CD3G, RIC3, LLNLF-187D8.1, CNR2, ABCA6, ZNF891, SUZ12P1, N4BP2L2, PCNX2, TCF4, LRRC37A,
TRIM38, CSF2RA, ZNF280D, SULT1A1, CNDP1, SMAD2, RC3H1, LPP, TET2, ZNF385D, ITPR2, HOOK3, ZNF70, ABCA8, STK31, RP5-994D16.11, BRWD1, DENND4A, CENPC, CDKL1, SCUBE1, SSTR2, ARID1B, CD47, ANKS4B,
MPV17L, PGM5, AKAP13, PPIL6, ASPA, DOK2, GIMAP1, ZNF66, UTRN, INTS6, RALGAPA1, DPP6, ZBTB37, HIF3A, GARNL3, SLITRK4, MIR9-1HG, RP11-484L7.1, RREB1, RNASEH2B, AMER3, SFI1, PPM1N, MS4A10, EFR3B,
GNPTAB, ACACB, PAK3, RHD, HMGN1P14, LMO3, PPIAL4G, TIGD1, MKLN1, RSKR, MMACHC, CCNDBP1, ZNF527, GPALPP1, RP4-569D19.5, CHST12, RP11-107E21.1, RPS2P45, TBR1, AKAP9, FOXP2, SCRG1, MTHFD2P1, DAAM1, CNKSR3,
GCM1, SLC16A10, NIFKP4, GBP1P1, SHOX, LNPEP, USP8, CTC1, MYO3B, EMX2, CACNA1E, FGL2, ADNP, LRRC4C, RSRC1, RPGRIP1, GPR35, ZEB2, BCDIN3D, SLC25A48, PDGFA, VPS13C, RP11-113I24.1, SYCP3, RP1-34L19.1,
MBD5, RPS3AP46, NOVA1, FILIP1, CACNB4, XRN1, ATRX, MOGAT3, SLC3A1, AGO3, IDO2, RP11-93O17.2, LRRC74B, KANSL1L, HERC1, CTB-55P19.1, CD226, PTGIR, GTF2IRD2B, SLC26A4, GPR83, CELF4, ACSF3, ARHGEF12, KCNB1,
MYCBP2, CRPPA, RPS6KA5, STAG2, ZNG1E, HNF1B, NFAT5, SYNE2, SELENOP, ZNF519, LHFPL5, RIPOR2, FAM110D, CCDC30, AFMID, FBXL20, TFDP2, CDKL5, RP11-484L7.2, ELAPOR1, CHST5, HLA-DQA1, PPP1R12B, GPR85, DMAC2L,
DENND4C, EMP2, CRYBG3, ABC7-42418200C9.1, RP11-795J1.2, CNOT6L, CACNA1D, ANKRD36, HINT3, UBN2, RP11-1008M1.1, HES7, STXBP4, HTATSF1P1, RP11-93H12.3, DCUN1D3, TMT1A, CRB1, SAMD3, NFIA, ANK2, ZNF200, CCR4, RP11-14N4.1, MON2,
CYP4A27P, FMR1, ZNF264, MAP3K2, FMO5, PLEKHA3, TPH1, KB-1980E6.2, SLC60A2P1, GPATCH2, RP11-597M17.2, KLHL30, SHE, RICTOR, CNKSR2, PCSK6, BTBD7P1, SYT12, NBPF19, SERAC1, CREBRF, TRIM41, FAM107A, DYNAP, GPR155,
NOTCH2NLA, ADRB1, PNRC1, MS4A7, ZSWIM1, RUFY3, CELF5, LIFR, MIA2, TRMT9B, ZNF320, NOL4, SLC2A4, ZBTB25, GAB1, IBA57, REV3L, B4GALNT2, CTD-2117L12.3, CFLAR, TEX9, ZNF442, RYR3, ABCA10, BBIP1,
ARHGEF6, EPC1, SERPINA10, PAK5, WDFY3, P2RY13, LYPD4, DNASE1, SNX13, ABCC9, MS4A6A, FRY, RP11-503N18.5, KCNJ3, LDLRAD4, ACSM2A, KMT2C, RP11-11N6.1, ELMO1, CARINH, ZNF578, DMD, TMC5, MARCHF1, U2AF1L4
